memory T cell activation (GO:0035709)
Mus musculus, miEAA, GO Annotations indirect mature

microRNAs (1):
- mmu-miR-27a-3p
